# behavioral response to nicotine (GO:0035095)

Organism: Mus musculus
Source: miEAA, GO Annotations indirect mature

microRNAs (59):
mmu-miR-105, mmu-miR-10a-5p, mmu-miR-10b-5p, mmu-miR-124-3p, mmu-miR-125b-2-3p, mmu-miR-128-3p, mmu-miR-129-5p, mmu-miR-130a-3p, mmu-miR-130b-3p, mmu-miR-145a-5p, mmu-miR-148a-3p, mmu-miR-148b-3p, mmu-miR-150-5p, mmu-miR-152-3p, mmu-miR-1927, mmu-miR-1958, mmu-miR-1971, mmu-miR-1981-5p, mmu-miR-19a-3p, mmu-miR-19b-3p, mmu-miR-22-3p, mmu-miR-27a-5p, mmu-miR-291a-3p, mmu-miR-294-3p, mmu-miR-295-3p,
mmu-miR-301a-3p, mmu-miR-301b-3p, mmu-miR-302a-3p, mmu-miR-302b-3p, mmu-miR-302d-3p, mmu-miR-3064-3p, mmu-miR-3087-3p, mmu-miR-3110-5p, mmu-miR-324-3p, mmu-miR-344-3p, mmu-miR-344c-3p, mmu-miR-3470b, mmu-miR-3471, mmu-miR-466d-5p, mmu-miR-466f-3p, mmu-miR-466i-5p, mmu-miR-466k, mmu-miR-466l-5p, mmu-miR-466q, mmu-miR-467b-5p, mmu-miR-467e-5p, mmu-miR-467f, mmu-miR-467h, mmu-miR-509-5p, mmu-miR-5125,
mmu-miR-5127, mmu-miR-669c-3p, mmu-miR-672-3p, mmu-miR-684, mmu-miR-710, mmu-miR-743a-3p, mmu-miR-743b-3p, mmu-miR-7b-5p, mmu-miR-878-5p
